GO term: peptidyl-lysine oxidation
Species: Rattus norvegicus
Database: Gene Ontology annotations
Description: The oxidation of the terminal amino-methylene groups of peptidyl-L-lysine or peptidyl-5-hydroxy-L-lysine to aldehyde groups to form allysine or hydroxyallysine residues, respectively; these are intermediates in the formation of covalent cross-links between adjacent polypeptide chains in proteins such as collagens.
Identifier: GO:0018057
Parent terms: is a protein oxidation; is a peptidyl-lysine modification
Aspect: biological process
Evidence codes: ISS sequence or structural similarity

Genes annotated directly (2):
- Lox (lysyl oxidase): involved in, ISS
- Loxl2 (lysyl oxidase-like 2): involved in, ISS
